Organism: Mus musculus
Source: Enrichr library miRTarBase 2017
Set type: experimentally supported targets of a microRNA
Resource: http://mirtarbase.mbc.nctu.edu.tw/

Genes (35):
- Nip7 (NIP7, nucleolar pre-rRNA processing protein)
- Itsn1 (intersectin 1 (SH3 domain protein 1A))
- Syne2 (spectrin repeat containing, nuclear envelope 2)
- Jazf1 (JAZF zinc finger 1)
- Ppp1r16b (protein phosphatase 1, regulatory subunit 16B)
- Cd300a (CD300A molecule)
- Ybey (ybeY metallopeptidase)
- C3ar1 (complement component 3a receptor 1)
- Tnfsf10 (tumor necrosis factor (ligand) superfamily, member 10)
- Usp29 (ubiquitin specific peptidase 29)
- Commd7 (COMM domain containing 7)
- Ca5b (carbonic anhydrase 5B)
- Spg21 (SPG21, maspardin)
- Ggps1 (geranylgeranyl diphosphate synthase 1)
- Osbpl8 (oxysterol binding protein-like 8)
- Marchf5 (membrane associated ring-CH-type finger 5)
- Unc5d (unc-5 netrin receptor D)
- Mzt1 (mitotic spindle organizing protein 1)
- Rbak (RB-associated KRAB zinc finger)
- Thoc6 (THO complex 6)
- Xpo7 (exportin 7)
- Neu3 (neuraminidase 3)
- Dlc1 (deleted in liver cancer 1)
- Slc25a5 (solute carrier family 25 (mitochondrial carrier, adenine nucleotide translocator), member 5)
- Elf1 (E74 like ETS transcription factor 1)
- Nrcam (neuronal cell adhesion molecule)
- Pctp (phosphatidylcholine transfer protein)
- Hs6st2 (heparan sulfate 6-O-sulfotransferase 2)
- Slc35d2 (solute carrier family 35, member D2)
- Tmem151a (transmembrane protein 151A)
- Gata5 (GATA binding protein 5)
- Gtf2h2 (general transcription factor II H, polypeptide 2)
- Tox4 (TOX high mobility group box family member 4)
- Tmem278 (transmembrane protein 278)
- Lpar6 (lysophosphatidic acid receptor 6)

Gene set: mmu-miR-1194
